# ANTI-THYROID PEROXIDASE (TPOAB) AND ANTI-THYROGLOBULIN (TGAB) IN HASHIMOTOS THYROIDITIS

Organism: Homo sapiens
Source: Enrichr library GWAS Catalog 2025
Set type: genes mapped to variants associated with a trait
Resource: https://www.ebi.ac.uk/gwas

Genes (14):
TRIM61, TRIM60, LSM8, RORB, TMEM132D, HS3ST3A1, CA10, NUDT12, FSHR, NCOA4, TRPM6, TIMM23, TIMM23B, ANKRD7
